increased mean corpuscular hemoglobin
Mus musculus, Mouse Genome Informatics, Mammalian Phenotype annotations of single-gene genotypes

greater than the average levels of hemoglobin contained in an erythrocyte

Identifier: MP:0005561
Synonyms: high MCH; high mean corpuscular haemoglobin; high mean corpuscular hemoglobin; hyperchromia; increased MCH; increased mean corpuscular haemoglobin
Parent terms: is a abnormal mean corpuscular hemoglobin

Genes whose perturbation gives this phenotype (259):
- 5730455P16Rik: 5730455P16Rik<em1(IMPC)Mbp>/5730455P16Rik<em1(IMPC)Mbp>
- A1cf (APOBEC1 complementation factor): A1cf<tm1b(EUCOMM)Hmgu>/A1cf<tm1b(EUCOMM)Hmgu>
- Abca4: Abca4<tm1a(EUCOMM)Wtsi>/Abca4<+>
- Ackr5: Gpr182<tm2b(KOMP)Wtsi>/Gpr182<tm2b(KOMP)Wtsi>
- Acsf2: Acsf2<tm1.1(KOMP)Vlcg>/Acsf2<tm1.1(KOMP)Vlcg>
- Adora1: Adora1<tm1b(KOMP)Wtsi>/Adora1<tm1b(KOMP)Wtsi>
- Afmid: Afmid<tm1b(EUCOMM)Wtsi>/Afmid<tm1b(EUCOMM)Wtsi>
- Agpat1: Agpat1<tm1.1(KOMP)Vlcg>/Agpat1<+>
- Ahrr: Ahrr<tm1b(KOMP)Wtsi>/Ahrr<tm1b(KOMP)Wtsi>
- Aicda: Aicda<tm1b(EUCOMM)Hmgu>/Aicda<tm1b(EUCOMM)Hmgu>
- Arhgap22: Arhgap22<tm1a(KOMP)Wtsi>/Arhgap22<tm1a(KOMP)Wtsi>
- Arhgap25: Arhgap25<tm1a(KOMP)Wtsi>/Arhgap25<tm1a(KOMP)Wtsi>
- Arid3a: Arid3a<tm1b(KOMP)Wtsi>/Arid3a<+>
- Arpc2: Arpc2<tm1a(EUCOMM)Wtsi>/Arpc2<+>
- Arrb1: Arrb1<tm1b(KOMP)Wtsi>/Arrb1<tm1b(KOMP)Wtsi>
- Arrdc5: Arrdc5<tm1b(EUCOMM)Wtsi>/Arrdc5<tm1b(EUCOMM)Wtsi>
- Atf4: Atf4<tm1(KOMP)Mbp>/Atf4<+>
- Atg16l1: Atg16l1<tm1a(EUCOMM)Wtsi>/Atg16l1<+>
- Atn1: Atn1<tm1b(EUCOMM)Wtsi>/Atn1<tm1b(EUCOMM)Wtsi>
- Atp11c: Atp11c<em1(IMPC)J>/Y
- Atp5mg: Atp5mg<tm1b(EUCOMM)Hmgu>/Atp5mg<+>
- Atrn: Atrn<tm1.1(KOMP)Vlcg>/Atrn<tm1.1(KOMP)Vlcg>
- Bcorl1: Bcorl1<em1(IMPC)Tcp>/Bcorl1<em1(IMPC)Tcp>
- Bdh2: Bdh2<tm1a(EUCOMM)Wtsi>/Bdh2<tm1a(EUCOMM)Wtsi>
- Bhlhe40: Bhlhe40<tm1b(KOMP)Wtsi>/Bhlhe40<tm1b(KOMP)Wtsi>
- Bicra: Bicra<em1(IMPC)J>/Bicra<+>
- Bicral: Bicral<em1(IMPC)J>/Bicral<em1(IMPC)J>
- Bmp6 (bone morphogenetic protein 6): Bmp6<em1(IMPC)Ccpcz>/Bmp6<em1(IMPC)Ccpcz>
- Bnip2: Bnip2<tm1b(EUCOMM)Wtsi>/Bnip2<tm1b(EUCOMM)Wtsi>
- Bpgm: Bpgm<m1Pgrs>/Bpgm<m1Pgrs> PMID:32966787
- Brd2: Brd2<em1(IMPC)Wtsi>/Brd2<+>
- Bscl2: Bscl2<tm1b(EUCOMM)Hmgu>/Bscl2<tm1b(EUCOMM)Hmgu>
- Btg1: Btg1<em1(IMPC)Mbp>/Btg1<em1(IMPC)Mbp>
- Btg2: Btg2<tm1b(KOMP)Mbp>/Btg2<tm1b(KOMP)Mbp>
- Cav1: Cav1<em2(IMPC)Ics>/Cav1<em2(IMPC)Ics>
- Cavin3: Cavin3<tm1.1(KOMP)Vlcg>/Cavin3<tm1.1(KOMP)Vlcg>
- Ccdc51: Ccdc51<em1(IMPC)J>/Ccdc51<em1(IMPC)J>
- Ccl26: Ccl26<tm1.1(KOMP)Vlcg>/Ccl26<tm1.1(KOMP)Vlcg>
- Ccnt1: Ccnt1<em1(IMPC)J>/Ccnt1<em1(IMPC)J>
- Cdh23: Cdh23<tm2b(EUCOMM)Wtsi>/Cdh23<tm2b(EUCOMM)Wtsi>
- Cdk5rap2: Cdk5rap2<tm1a(EUCOMM)Wtsi>/Cdk5rap2<tm1a(EUCOMM)Wtsi>
- Cdk6: Cdk6<tm1b(EUCOMM)Wtsi>/Cdk6<tm1b(EUCOMM)Wtsi>
- Cdsn: Cdsn<tm1b(EUCOMM)Hmgu>/Cdsn<+>
- Cfh (complement component factor h): Cfh<tm1a(EUCOMM)Wtsi>/Cfh<tm1a(EUCOMM)Wtsi>
- Chn1: Chn1<tm1.1(KOMP)Vlcg>/Chn1<tm1.1(KOMP)Vlcg>
- Chsy1: Chsy1<tm1Lex>/Chsy1<tm1Lex>
- Ckb: Ckb<tm1.1(KOMP)Wtsi>/Ckb<tm1.1(KOMP)Wtsi>
- Cldn12: Cldn12<tm1.1(KOMP)Vlcg>/Cldn12<tm1.1(KOMP)Vlcg> PMID:31511021
- Clpp: Clpp<tm1a(EUCOMM)Wtsi>/Clpp<tm1a(EUCOMM)Wtsi>
- Copg1: Copg1<tm1a(EUCOMM)Wtsi>/Copg1<+>
- Csnk1g1: Csnk1g1<em1(IMPC)J>/Csnk1g1<em1(IMPC)J>
- Csnk1g3: Csnk1g3<tm1a(EUCOMM)Wtsi>/Csnk1g3<tm1a(EUCOMM)Wtsi>
- Ctsa: Ctsa<tm2b(EUCOMM)Hmgu>/Ctsa<tm2b(EUCOMM)Hmgu>
- Cyp2c23: Cyp2c23<tm1b(EUCOMM)Hmgu>/Cyp2c23<tm1b(EUCOMM)Hmgu>
- Dbnl: Dbnl<tm1b(KOMP)Wtsi>/Dbnl<tm1b(KOMP)Wtsi>
- Dcaf10: Dcaf10<tm1.1(KOMP)Vlcg>/Dcaf10<tm1.1(KOMP)Vlcg>
- Ddx6: Ddx6<em1(IMPC)Mbp>/Ddx6<+>
- Dkk3: Dkk3<tm1Cni>/Dkk3<tm1Cni> PMID:16508007
- Dlk1: Dlk1<em1(IMPC)Wtsi>/Dlk1<em1(IMPC)Wtsi>
- Dnajc8: Dnajc8<tm1b(KOMP)Wtsi>/Dnajc8<+>
- Dnmt3l: Dnmt3l<tm1b(EUCOMM)Hmgu>/Dnmt3l<tm1b(EUCOMM)Hmgu>
- Dock9: Dock9<em1(IMPC)J>/Dock9<em1(IMPC)J>
- Dpp8: Dpp8<em1(IMPC)J>/Dpp8<em1(IMPC)J>
- Dtx3l: Dtx3l<em1(IMPC)H>/Dtx3l<em1(IMPC)H>
- Duoxa2: Duoxa2<tm1b(KOMP)Wtsi>/Duoxa2<tm1b(KOMP)Wtsi>
- Dusp16: Dusp16<em1(IMPC)Tcp>/Dusp16<em1(IMPC)Tcp>
- Ehd1: Ehd1<tm1a(EUCOMM)Wtsi>/Ehd1<+>
- Eif2b2: Eif2b2<tm2a(KOMP)Wtsi>/Eif2b2<+>
- Elmo1: Elmo1<tm1a(EUCOMM)Wtsi>/Elmo1<tm1a(EUCOMM)Wtsi>
- Elmod1: Elmod1<tm1b(EUCOMM)Hmgu>/Elmod1<tm1b(EUCOMM)Hmgu>
- Eml1: Eml1<em1(IMPC)Wtsi>/Eml1<em1(IMPC)Wtsi>
- Epb41 (erythrocyte membrane protein band 4.1): Epb41<tm1Cnby>/Epb41<tm1Cnby> PMID:9927493
- Epb41l4a: Epb41l4a<tm1b(KOMP)Mbp>/Epb41l4a<tm1b(KOMP)Mbp>
- Epn3: Epn3<tm1b(KOMP)Wtsi>/Epn3<tm1b(KOMP)Wtsi>
- Eps15l1: Eps15l1<em1(IMPC)J>/Eps15l1<em1(IMPC)J>
- Eps8l2: Eps8l2<tm1b(EUCOMM)Wtsi>/Eps8l2<tm1b(EUCOMM)Wtsi>
- Ercc5: Ercc5<tm2b(EUCOMM)Hmgu>/Ercc5<+>
- Espn: Espn<tm1a(EUCOMM)Wtsi>/Espn<tm1a(EUCOMM)Wtsi>
- Exosc8: Exosc8<tm1.1(KOMP)Vlcg>/Exosc8<+>
- Ezh2: Ezh2<tm1a(EUCOMM)Wtsi>/Ezh2<+>
- Fabp7: Fabp7<em1(IMPC)H>/Fabp7<em1(IMPC)H>
- Fam53b (family with sequence similarity 53, member B): Fam53b<tm1b(EUCOMM)Hmgu>/Fam53b<tm1b(EUCOMM)Hmgu>
- Fancf: Fancf<em1(IMPC)J>/Fancf<em1(IMPC)J>
- Fbxo7: Fbxo7<tm1a(EUCOMM)Wtsi>/Fbxo7<tm1a(EUCOMM)Wtsi>
- Fhip1a: Fhip1a<tm1b(EUCOMM)Wtsi>/Fhip1a<+>
- Fibp: Fibp<tm1e(EUCOMM)Wtsi>/Fibp<+>
- Fmo1 (flavin containing monooxygenase 1): Fmo1<em1(IMPC)J>/Fmo1<em1(IMPC)J>
- Foxo3: Foxo3<tm1Nmt>/Foxo3<tm1Nmt> PMID:18371339; Foxo3<tm1.1(KOMP)Vlcg>/Foxo3<tm1.1(KOMP)Vlcg>
- Fryl (FRY like transcription coactivator): Fryl<tm1b(KOMP)Wtsi>/Fryl<+>
- Gatm: Gatm<tm1b(KOMP)Wtsi>/Gatm<tm1b(KOMP)Wtsi>
- Gcsh: Gcsh<em1(IMPC)H>/Gcsh<+>
- Gipc3: Gipc3<tm1b(KOMP)Wtsi>/Gipc3<tm1b(KOMP)Wtsi>
- Gnao1: Gnao1<tm1b(EUCOMM)Hmgu>/Gnao1<+>
- Gnb2: Gnb2<em1(IMPC)J>/Gnb2<em1(IMPC)J>
- Golt1a: Golt1a<tm1b(KOMP)Wtsi>/Golt1a<tm1b(KOMP)Wtsi>
- Gpc4 (glypican 4): Gpc4<tm2b(EUCOMM)Wtsi>/Y
- Gramd1c: Gramd1c<tm1b(KOMP)Wtsi>/Gramd1c<tm1b(KOMP)Wtsi>
- Gramd2b: Gramd2b<em1(IMPC)J>/Gramd2b<em1(IMPC)J>
- Gsdma3: Gsdma3<tm1(KOMP)Vlcg>/Gsdma3<tm1(KOMP)Vlcg>
- Gt(ROSA)26Sor: Gt(ROSA)26Sor<tm1.1(Aco1*)Mwh>/Gt(ROSA)26Sor<tm1.1(Aco1*)Mwh> PMID:23455710
- H1f10: H1f10<tm1.1(KOMP)Vlcg>/H1f10<tm1.1(KOMP)Vlcg>
- H2-M5: H2-M5<tm1(KOMP)Wtsi>/H2-M5<tm1(KOMP)Wtsi>
- Hbs1l: Hbs1l<tm1a(KOMP)Wtsi>/Hbs1l<tm1a(KOMP)Wtsi>
- Heg1: Heg1<tm1.1(KOMP)Vlcg>/Heg1<+>
- Hjv: Hjv<tm1b(KOMP)Wtsi>/Hjv<tm1b(KOMP)Wtsi>
- Hspb1: Hspb1<tm1.1(KOMP)Vlcg>/Hspb1<tm1.1(KOMP)Vlcg>
- Hycc1: Hycc1<em1(IMPC)Ccpcz>/Hycc1<em1(IMPC)Ccpcz>
- Il2: Il2<tm1Hor>/Il2<tm1Hor> PMID:7489743
- Insig1: Insig1<em1(IMPC)Ccpcz>/Insig1<em1(IMPC)Ccpcz>
- Ipo8: Ipo8<tm1.1(KOMP)Vlcg>/Ipo8<+>
- Irag1: Irag1<em1(IMPC)Ccpcz>/Irag1<em1(IMPC)Ccpcz>
- Irf8: Irf8<tm1b(KOMP)Wtsi>/Irf8<tm1b(KOMP)Wtsi>
- Itgam: Itgam<em1(IMPC)Wtsi>/Itgam<em1(IMPC)Wtsi>
- Itgb3: Itgb3<tm1Mgin>/Itgb3<tm1Mgin> PMID:17627302; Itgb3<tm2Mgin>/Itgb3<tm2Mgin> PMID:17627302
- Jmjd4: Jmjd4<em1(IMPC)Wtsi>/Jmjd4<em1(IMPC)Wtsi>
- Kcnb1: Kcnb1<tm1b(EUCOMM)Hmgu>/Kcnb1<tm1b(EUCOMM)Hmgu>
- Kctd9: Kctd9<em1(IMPC)J>/Kctd9<em1(IMPC)J>
- Kel: Kel<tm1Slee>/Kel<tm1Slee> PMID:19544475
- Kit: Kit<W-3Bao>/Kit<W-3Bao> PMID:20536544
- Kitl: Kitl<Sl-22R>/Kitl<+> PMID:12242245; Kitl<Sl-31R>/Kitl<+> PMID:12242245; Kitl<Sl-36R>/Kitl<Sl-36R> PMID:12242245; 10 more
- Klf13: Klf13<tm1Coll>/Klf13<tm1Coll> PMID:18285334
- Klf16: Klf16<em1(IMPC)J>/Klf16<+>
- Knstrn: Knstrn<tm1b(KOMP)Wtsi>/Knstrn<tm1b(KOMP)Wtsi>
- Laptm5: Laptm5<tm1a(EUCOMM)Wtsi>/Laptm5<tm1a(EUCOMM)Wtsi>
- Lclat1: Lclat1<em1(IMPC)Mbp>/Lclat1<em1(IMPC)Mbp>
- Lcn2: Lcn2<tm1Mrgr>/Lcn2<tm1Mrgr> PMID:21507940
- Lepr: Lepr<tm1b(EUCOMM)Wtsi>/Lepr<tm1b(EUCOMM)Wtsi>
- Lmnb1: Lmnb1<tm1a(EUCOMM)Wtsi>/Lmnb1<+>
- Lrif1: Lrif1<em1(IMPC)J>/Lrif1<em1(IMPC)J>
- Lrpprc: Lrpprc<tm1a(KOMP)Wtsi>/Lrpprc<+>
- Lsm11: Lsm11<tm1a(KOMP)Wtsi>/Lsm11<+>
- Ltbp1: Ltbp1<tm1a(EUCOMM)Wtsi>/Ltbp1<tm1a(EUCOMM)Wtsi>
- Lyst: Lyst<tm1b(EUCOMM)Wtsi>/Lyst<tm1b(EUCOMM)Wtsi>
- Maneal: Maneal<tm1a(KOMP)Wtsi>/Maneal<tm1a(KOMP)Wtsi>
- Mbd1: Mbd1<em1(IMPC)Wtsi>/Mbd1<em1(IMPC)Wtsi>
- Mfsd2b: Mfsd2b<tm1a(KOMP)Wtsi>/Mfsd2b<tm1a(KOMP)Wtsi>
- Mgat4b (mannoside acetylglucosaminyltransferase 4, isoenzyme B): Mgat4b<tm1.1Jxm>/Mgat4b<tm1.1Jxm> PMID:20015870
- Mgme1: Mgme1<em1(IMPC)J>/Mgme1<em1(IMPC)J>
- Mgrn1: Mgrn1<em1(IMPC)Tcp>/Mgrn1<em1(IMPC)Tcp>
- Mical3 (microtubule associated monooxygenase, calponin and LIM domain containing 3): Mical3<em1(IMPC)J>/Mical3<em1(IMPC)J>
- Mki67: Mki67<em1(IMPC)Mbp>/Mki67<em1(IMPC)Mbp>
- Mmaa: Mmaa<em1(IMPC)J>/Mmaa<em1(IMPC)J>
- Msn: Msn<tm1b(EUCOMM)Hmgu>/Y; Msn<tm1b(EUCOMM)Hmgu>/Msn<tm1b(EUCOMM)Hmgu>
- Mst1: Mst1<tm1(KOMP)Wtsi>/Mst1<tm1(KOMP)Wtsi>
- Mtor: Mtor<tm1a(EUCOMM)Wtsi>/Mtor<+>
- mvu008: mvu008/mvu008 PMID:21553221
- Mylip: Mylip<tm1.1(KOMP)Vlcg>/Mylip<tm1.1(KOMP)Vlcg>
- Myo1c: Myo1c<tm1.1Biat>/Myo1c<tm1.1Biat> PMID:23593477
- Ncoa3: Ncoa3<tm1b(EUCOMM)Wtsi>/Ncoa3<+>
- Nexmif: Nexmif<em1(IMPC)Tcp>/Y
- Nfe2l2: Nfe2l2<em1(IMPC)Ccpcz>/Nfe2l2<em1(IMPC)Ccpcz>
- Nherf2 (NHERF family PDZ scaffold protein 2): Nherf2<tm2a(EUCOMM)Hmgu>/Nherf2<tm2a(EUCOMM)Hmgu>
- Nptn: Nptn<tm1b(EUCOMM)Hmgu>/Nptn<tm1b(EUCOMM)Hmgu>
- Nsmf: Nsmf<tm1a(KOMP)Wtsi>/Nsmf<tm1a(KOMP)Wtsi>
- Nutm1: Nutm1<tm1b(KOMP)Wtsi>/Nutm1<tm1b(KOMP)Wtsi>
- Osm: Osm<tm1b(KOMP)Wtsi>/Osm<tm1b(KOMP)Wtsi>
- Pabpc1l: Pabpc1l<tm1a(EUCOMM)Wtsi>/Pabpc1l<tm1a(EUCOMM)Wtsi>
- Padi4: Padi4<em1(IMPC)Mbp>/Padi4<em1(IMPC)Mbp>
- Pak2: Pak2<em1(IMPC)H>/Pak2<+>
- Pde1b: Pde1b<tm1b(EUCOMM)Wtsi>/Pde1b<tm1b(EUCOMM)Wtsi>
- Pex3: Pex3<tm1a(EUCOMM)Wtsi>/Pex3<tm1a(EUCOMM)Wtsi>
- Phf20l1: Phf20l1<em1(IMPC)Tcp>/Phf20l1<em1(IMPC)Tcp>
- Phf8: Phf8<em2(IMPC)Wtsi>/Y; Phf8<em2(IMPC)Wtsi>/Phf8<em2(IMPC)Wtsi>
- Pik3cb: Pik3cb<tm1a(EUCOMM)Wtsi>/Pik3cb<+>; Pik3cb<tm1a(EUCOMM)Wtsi>/Pik3cb<tm1a(EUCOMM)Wtsi>
- Pitpnm1: Pitpnm1<tm1a(EUCOMM)Wtsi>/Pitpnm1<tm1a(EUCOMM)Wtsi>
- Plaat3: Plaat3<em1(IMPC)Tcp>/Plaat3<em1(IMPC)Tcp>
- Pls3: Pls3<tm1a(EUCOMM)Wtsi>/Pls3<tm1a(EUCOMM)Wtsi>
- Plxna2: Plxna2<tm1a(EUCOMM)Wtsi>/Plxna2<tm1a(EUCOMM)Wtsi>
- Pnpt1: Pnpt1<tm1a(KOMP)Wtsi>/Pnpt1<+>
- Ppia: Ppia<em1(IMPC)Mbp>/Ppia<em1(IMPC)Mbp>
- Ppp1cc: Ppp1cc<em1(IMPC)Wtsi>/Ppp1cc<em1(IMPC)Wtsi>
- Ppp2r5c: Ppp2r5c<em1(IMPC)Mbp>/Ppp2r5c<em1(IMPC)Mbp>
- Prkd1: Prkd1<em2(IMPC)Wtsi>/Prkd1<+>
- Prkg1: Prkg1<tm2.1Naw>/Prkg1<tm2.1Naw> PMID:18443297
- Prmt9 (protein arginine methyltransferase 9): Prmt9<em1(IMPC)J>/Prmt9<em1(IMPC)J>
- Prpf6: Prpf6<tm1.1(KOMP)Vlcg>/Prpf6<+>
- Psen2: Psen2<em1(IMPC)Ccpcz>/Psen2<em1(IMPC)Ccpcz>
- Ptcd3: Ptcd3<tm1.1(KOMP)Vlcg>/Ptcd3<+>
- Ptges2: Ptges2<tm1a(EUCOMM)Wtsi>/Ptges2<tm1a(EUCOMM)Wtsi>
- Ptpn2: Ptpn2<tm1a(EUCOMM)Wtsi>/Ptpn2<+>
- Ptpra: Ptpra<tm1b(EUCOMM)Hmgu>/Ptpra<tm1b(EUCOMM)Hmgu>
- Pycr2: Pycr2<tm1a(EUCOMM)Wtsi>/Pycr2<tm1a(EUCOMM)Wtsi>
- Rab2a: Rab2a<em2(IMPC)Tcp>/Rab2a<+>
- Rab36: Rab36<tm1b(KOMP)Wtsi>/Rab36<tm1b(KOMP)Wtsi>
- Rab3ip: Rab3ip<tm1.1(KOMP)Vlcg>/Rab3ip<tm1.1(KOMP)Vlcg>
- Rab43: Rab43<tm1.1(KOMP)Vlcg>/Rab43<tm1.1(KOMP)Vlcg>
- Rasa1: Rasa1<tm1b(EUCOMM)Hmgu>/Rasa1<+>
- Rbp4: Rbp4<tm1.1(KOMP)Vlcg>/Rbp4<tm1.1(KOMP)Vlcg>
- Rdx: Rdx<tm1.1(KOMP)Vlcg>/Rdx<+>
- Rft1: Rft1<tm1b(KOMP)Wtsi>/Rft1<+>
- Rgsc1175: Rgsc1175/Rgsc1175<+>
- Rgsc1686: Rgsc1686/Rgsc1686<+>
- Rgsc344: Rgsc344/Rgsc344<+>
- Rgsc669: Rgsc669/Rgsc669<+>
- Rgsc710: Rgsc710/Rgsc710<+>
- Rhbdf2: Rhbdf2<em1(IMPC)Wtsi>/Rhbdf2<em1(IMPC)Wtsi>
- Rimklb: Rimklb<tm1.1(KOMP)Vlcg>/Rimklb<tm1.1(KOMP)Vlcg>
- Ripply3: Ripply3<tm1a(EUCOMM)Wtsi>/Ripply3<tm1a(EUCOMM)Wtsi>
- Rnf123: Rnf123<em1(IMPC)J>/Rnf123<em1(IMPC)J>
- Rnf13: Rnf13<tm1.1(KOMP)Vlcg>/Rnf13<tm1.1(KOMP)Vlcg>
- Rnf43: Rnf43<em1(IMPC)Tcp>/Rnf43<em1(IMPC)Tcp>
- Rnps1: Rnps1<em1(IMPC)Hmgu>/Rnps1<+>
- Rrad: Rrad<tm1.1(KOMP)Vlcg>/Rrad<tm1.1(KOMP)Vlcg>
- Sap30 (Sin3A associated protein 30): Sap30<em1(IMPC)J>/Sap30<em1(IMPC)J>
- Sar1b: Sar1b<tm1a(EUCOMM)Wtsi>/Sar1b<+>
- Sarnp: Sarnp<tm1b(EUCOMM)Hmgu>/Sarnp<+>
- Sesn1: Sesn1<tm1b(EUCOMM)Wtsi>/Sesn1<tm1b(EUCOMM)Wtsi>
- Shld1: Shld1<em1(IMPC)Wtsi>/Shld1<em1(IMPC)Wtsi>
- Sik3: Sik3<tm1a(EUCOMM)Hmgu>/Sik3<tm1a(EUCOMM)Hmgu>
- Skida1: Skida1<tm1(KOMP)Wtsi>/Skida1<+>
- Slbp: Slbp<tm1.1(KOMP)Vlcg>/Slbp<+>
- Slc30a8: Slc30a8<tm1a(KOMP)Wtsi>/Slc30a8<tm1a(KOMP)Wtsi>
- Slc38a2: Slc38a2<tm1a(KOMP)Wtsi>/Slc38a2<+>
- Slc6a14: Slc6a14<tm1b(KOMP)Wtsi>/Slc6a14<tm1b(KOMP)Wtsi>
- Slc6a20b: Slc6a20b<em1(IMPC)J>/Slc6a20b<em1(IMPC)J>
- Slfn14: Slfn14<em1(IMPC)Tcp>/Slfn14<em1(IMPC)Tcp>
- Smarcal1 (SNF2 related chromatin remodeling ATPase like 1): Smarcal1<tm1a(EUCOMM)Wtsi>/Smarcal1<tm1a(EUCOMM)Wtsi>
- Son: Son<em1(IMPC)Wtsi>/Son<em1(IMPC)Wtsi>
- Sox18: Sox18<tm1.1(KOMP)Vlcg>/Sox18<tm1.1(KOMP)Vlcg>
- Spns2: Spns2<tm1b(KOMP)Wtsi>/Spns2<tm1b(KOMP)Wtsi>
- Stra6l (STRA6-like): Stra6l<tm1b(KOMP)Wtsi>/Stra6l<tm1b(KOMP)Wtsi>
- Svop: Svop<em1(IMPC)H>/Svop<em1(IMPC)H>
- Tat: Tat<em1(IMPC)J>/Tat<em1(IMPC)J>
- Tbx22: Tbx22<tm1.1(KOMP)Vlcg>/Tbx22<tm1.1(KOMP)Vlcg>
- Tex21: Tex21<em1(IMPC)J>/Tex21<em1(IMPC)J>
- Tfr2 (transferrin receptor 2): Tfr2<em1(IMPC)Rbrc>/Tfr2<em1(IMPC)Rbrc>
- Thoc1: Thoc1<em1(IMPC)Ccpcz>/Thoc1<+>
- Thsd1 (thrombospondin, type I, domain 1): Thsd1<tm1.1(KOMP)Vlcg>/Thsd1<tm1.1(KOMP)Vlcg>
- Tmem79: Tmem79<tm1.1(KOMP)Wtsi>/Tmem79<tm1.1(KOMP)Wtsi>
- Tmprss15: Tmprss15<tm1a(KOMP)Wtsi>/Tmprss15<tm1a(KOMP)Wtsi>
- Tnip1: Tnip1<tm1b(EUCOMM)Hmgu>/Tnip1<tm1b(EUCOMM)Hmgu>
- Tpi1: Tpi1<rbc19>/Tpi1<rbc19> PMID:29720471
- Trappc2l: Trappc2l<em1(IMPC)Mbp>/Trappc2l<em1(IMPC)Mbp>
- Trf: Trf<em1(IMPC)J>/Trf<+>
- Trim10: Trim10<em1(IMPC)J>/Trim10<em1(IMPC)J>
- Trim66: Trim66<tm1a(EUCOMM)Wtsi>/Trim66<tm1a(EUCOMM)Wtsi>
- Trim8: Trim8<em1(IMPC)Wtsi>/Trim8<em1(IMPC)Wtsi>
- Trip13: Trip13<tm1.1(KOMP)Vlcg>/Trip13<tm1.1(KOMP)Vlcg>
- Tspan18: Tspan18<tm1.1(KOMP)Vlcg>/Tspan18<tm1.1(KOMP)Vlcg>
- Ubac1: Ubac1<em1(IMPC)J>/Ubac1<em1(IMPC)J>
- Ube2d1: Ube2d1<tm3e(EUCOMM)Wtsi>/Ube2d1<tm3e(EUCOMM)Wtsi>
- Ube2i: Ube2i<em1(IMPC)J>/Ube2i<+>
- Ube2j2: Ube2j2<em1(IMPC)Rbrc>/Ube2j2<em1(IMPC)Rbrc>
- Ubl7: Ubl7<em1(IMPC)Tcp>/Ubl7<em1(IMPC)Tcp>
- Umodl1: Umodl1<tm1a(KOMP)Wtsi>/Umodl1<tm1a(KOMP)Wtsi>
- Usp1: Usp1<tm1b(KOMP)Wtsi>/Usp1<tm1b(KOMP)Wtsi>
- Usp11: Usp11<tm1(KOMP)Wtsi>/Usp11<tm1(KOMP)Wtsi>
- Usp19: Usp19<tm1b(EUCOMM)Hmgu>/Usp19<+>
- Usp22: Usp22<tm1a(KOMP)Wtsi>/Usp22<+>
- Usp33: Usp33<tm1a(EUCOMM)Wtsi>/Usp33<tm1a(EUCOMM)Wtsi>
- Usp37: Usp37<em1(IMPC)Wtsi>/Usp37<+>
- Vangl1 (VANGL planar cell polarity 1): Vangl1<tm1e(KOMP)Wtsi>/Vangl1<+>
- Vkorc1l1: Vkorc1l1<em1(IMPC)J>/Vkorc1l1<em1(IMPC)J>
- Xbp1: Xbp1<tm1b(EUCOMM)Wtsi>/Xbp1<+>
- Xrcc5: Xrcc5<em1(IMPC)Ccpcz>/Xrcc5<em1(IMPC)Ccpcz>
- Zfp574: Zfp574<em1Btlr>/Zfp574<em1Btlr> PMID:39047044
- Zswim6: Zswim6<em1(IMPC)J>/Zswim6<+>
- Zwilch: Zwilch<tm1.1(KOMP)Vlcg>/Zwilch<+>
- Zzef1: Zzef1<tm2.1(KOMP)Vlcg>/Zzef1<tm2.1(KOMP)Vlcg>
